Organism: Mus musculus
Source: miEAA, GO Annotations indirect mature

microRNAs (18):
mmu-miR-1199-5p mmu-miR-15a-5p mmu-miR-188-5p mmu-miR-1964-5p mmu-miR-223-3p mmu-miR-370-3p mmu-miR-466d-5p mmu-miR-466h-5p mmu-miR-466i-5p mmu-miR-466j mmu-miR-466k mmu-miR-466l-5p mmu-miR-466m-5p mmu-miR-466n-5p mmu-miR-666-3p mmu-miR-669m-5p mmu-miR-7b-5p mmu-miR-99b-5p

microRNA set: maternal process involved in female pregnancy (GO:0060135)
